Organism: Mus musculus
Source: RegNetwork

Targets (10):
- Dnmt1 (DNA methyltransferase 1)
- Ezh2 (enhancer of zeste 2 polycomb repressive complex 2 subunit)
- Foxa1 (forkhead box A1)
- Foxa2 (forkhead box A2)
- Gata6 (GATA binding protein 6)
- Lef1 (lymphoid enhancer binding factor 1)
- Pou5f1 (POU domain, class 5, transcription factor 1)
- Tcf7 (transcription factor 7, T cell specific)
- Tcf7l1 (transcription factor 7 like 1 (T cell specific, HMG box))
- Tcf7l2 (transcription factor 7 like 2, T cell specific, HMG box)

Regulator: Sox17 (SRY (sex determining region Y)-box 17)
